Organism: Homo sapiens
Source: GenCC gene-disease validity submissions

Genes (1):
- GBA1 (glucosylceramidase beta 1): strong (autosomal recessive, Genomics England PanelApp); supportive (autosomal recessive, Orphanet) PMID:20301446

Disease: Gaucher disease type II
Identifier: MONDO:0009266
